Gene-disease associations from all sources, text mining included, DisGeNET
Organism: Homo sapiens
Each line gives the genes, then the name.

AR -> Prostatic dysplasia
TGFB1 -> Prostatic fibrosis
KLK3 -> Prostatic pain
CAT, MPO -> Prostatism
SMUG1, APC, DCR, NLRP6 -> Prosthetic valve endocarditis
CCT, TEX28, OPN1MW, OPN1LW -> Protanopia
PROC -> Protein C Deficiency, Acquired
DNAJC6 -> Protein S measurement
ASL, ASS1, CPS1, OTC, SLC25A15 -> Protein avoidance
ALB, BTG1, COX4I1, CYP19A1, LIPC -> Protein-Energy Malnutrition
MMP9, REN -> Proteinuric diabetic nephropathy
PTEN, AKT1, EGFR, PIK3CA -> Proteus-Like Syndrome (disorder)
EDEM2 -> Prothrombin time assay
AGA, HMGCL -> Prothrombin time low
ALAS2 -> Protoporphyria, Erythropoietic, X-Linked Dominant
CARD9 -> Protothecosis
HSP90AA1 -> Protozoan diseases
EXT1, EXT2 -> Protuberances at ends of long bones
ARX -> Proud Syndrome
CHKB -> Proximal Myopathy with Focal Depletion of Mitochondria
COL10A1 -> Proximal femoral metaphyseal abnormality
CANT1 -> Proximal fibular overgrowth
FGFR3, FGFR2, HOXA11, TWIST1, CHSY1 -> Proximal radio-ulnar synostosis
NOG, PTDSS1, CHSY1 -> Proximal symphalangism of hands
GUSB -> Proximal tapering of metacarpals
GLI3 -> Proximal tibial and fibular fusion
HYLS1 -> Proximal tibial hypoplasia
LMNA, PLEC -> Proximal upper limb muscle hypertrophy
SMARCB1, CD34, CTNNB1, VIM, FXYD5 -> Proximal-Type Epithelioid Sarcoma
GDF5, NOG, BHLHA9 -> Proximal/middle symphalangism of 5th finger
CD14, EGFR, STAT3 -> Prurigo
CRP -> Pruritus Ani
NF1, FGFR1, MET, MYF5, INPP5E -> Pseudarthrosis
LBR -> Pseudo Pelger-Huet Anomaly
CASR, CFTR -> Pseudo-Bartter syndrome
HSD17B4 -> Pseudo-Zellweger syndrome
FLG, LORICRIN, LOXL2, ERVK-6, ERVK-32 -> Pseudoainhum
ERG, FOLH1, IL17A, TNF -> Pseudoangiomatous stromal hyperplasia
EFNB1, LMNA, WNT7A, ZMPSTE24, SRCAP -> Pseudoarthrosis of clavicle
ARSA -> Pseudoarylsulfatase A Deficiency
